Organism: Homo sapiens
Source: Enrichr library Rummagene kinases
Set type: gene sets mined from supplementary tables of open-access papers
Resource: https://rummagene.com/

Genes (37):
NFKB2, ACADSB, ADK, COX15, PDE6C, PCDH15, LDB3, SUFU, EGR2, FAS, RET, PTEN, BMPR1A, LRMDA, CHAT, LIPA, ZFYVE27, LGI1, MXI1, MTPAP, ABCC2, MAT1A, NCOA4, HPS1, TWNK,
HK1, HTRA1, DNA2, INS, OAT, FGFR2, ERCC6, TCN2, TH, SMC3, CDH23, CCDC6

Gene list: PMC6263041-12883 2018 1199 MOESM3 ESM.xlsx-Sheet1-MYO3A MYO3A
Study: PMC6263041
